microRNA set: cysteine metabolic process (GO:0006534)
Species: Rattus norvegicus
Database: miEAA, GO Annotations indirect mature

microRNAs (1):
rno-miR-1-3p
